Compound: 5-aminoquinolin-8-ol
Species: Homo sapiens
Database: DSigDB
Evidence: PubChem bioassay activity

Targets (1):
- HSP90AA1 (heat shock protein 90 alpha family class A member 1): IC50 1.56 uM; IC50 27.6057 uM
